Organism: Homo sapiens
Source: Harmonizome dataset WikiPathways Pathways 2024
Set type: pathway
Association: protein-pathway associations from curated pathways
Measurement: association by literature curation

Genes (32):
SEC16B, MTOR, PDE1B, CASP9, BRAF, TRPV5, TGFBR1, BAX, SMAD2, MCU, RGN, CALCA, CRYZL2P-SEC16B, MAP3K5, SMAD4, PIK3CA, TGFB1, APAF1, NOS1, MAPK1, TNFRSF1A, CASP8, RAF1, FFAR3, ACTA2,
PTH, G3BP1, AKT1, PPP3R1, TNFSF11, CASP3, BAK1

Gene set: Regucalcin in proximal tubule epithelial kidney cells
Link: https://www.wikipathways.org/pathways/WP4838.html
